Organism: Mus musculus
Source: miEAA, GO Annotations indirect mature

microRNAs (21):
- mmu-miR-370-3p
- mmu-miR-383-5p
- mmu-miR-615-5p
- mmu-miR-1192
- mmu-let-7a-5p
- mmu-miR-3074-5p
- mmu-miR-207
- mmu-miR-362-5p
- mmu-miR-125b-5p
- mmu-miR-329-3p
- mmu-miR-1198-5p
- mmu-miR-362-3p
- mmu-let-7c-5p
- mmu-miR-17-5p
- mmu-miR-223-3p
- mmu-miR-3105-3p
- mmu-miR-495-3p
- mmu-miR-717
- mmu-miR-3473c
- mmu-miR-206-3p
- mmu-miR-1a-3p

microRNA set: protein-RNA adaptor activity (GO:0140517)
